# neural tissue regeneration

Organism: Gallus gallus
Source: Gene Ontology annotations
Aspect: biological process
Evidence codes: IEA electronic annotation

The regrowth of neural tissue following its loss or destruction.

Genes annotated directly (1):
- VPS54 (VPS54 subunit of GARP complex): involved in, IEA

Identifier: GO:0097719
Parent terms: is a tissue regeneration
